Organism: Homo sapiens
Source: Harmonizome dataset GeneSigDB Published Gene Signatures
Set type: PubMedID
Association: gene-PubMedID associations by PubMedID of publication reporting gene signature
Measurement: association by data aggregation

Genes (44):
- ADAMTS1 (ADAM metallopeptidase with thrombospondin type 1 motif 1)
- APOOL (apolipoprotein O like)
- ARID3B (AT-rich interaction domain 3B)
- BRF2 (BRF2 general transcription factor IIIB subunit)
- CLU (clusterin)
- CTH (cystathionine gamma-lyase)
- DDIT3 (DNA damage inducible transcript 3)
- DNAJB1 (DnaJ heat shock protein family (Hsp40) member B1)
- DNAJB4 (DnaJ heat shock protein family (Hsp40) member B4)
- DNAJB9 (DnaJ heat shock protein family (Hsp40) member B9)
- DNAJC2 (DnaJ heat shock protein family (Hsp40) member C2)
- EIF5 (eukaryotic translation initiation factor 5)
- FRS2 (fibroblast growth factor receptor substrate 2)
- FXR1 (FMR1 autosomal homolog 1)
- GABARAPL1 (GABA type A receptor associated protein like 1)
- GABPB1 (GA binding protein transcription factor subunit beta 1)
- GADD45B (growth arrest and DNA damage inducible beta)
- HBP1 (HMG-box transcription factor 1)
- HERPUD1 (homocysteine inducible ER protein with ubiquitin like domain 1)
- HSP90B1 (heat shock protein 90 beta family member 1)
- HSPA1A (heat shock protein family A (Hsp70) member 1A)
- HSPA1B (heat shock protein family A (Hsp70) member 1B)
- HSPA6 (heat shock protein family A (Hsp70) member 6)
- HSPB8 (heat shock protein family B (small) member 8)
- HSPH1 (heat shock protein family H (Hsp110) member 1)
- IFRD1 (interferon related developmental regulator 1)
- IL33R (interleukin 33 receptor)
- MAFF (MAF bZIP transcription factor F)
- MAN2B1 (mannosidase alpha class 2B member 1)
- MAP1LC3B2 (microtubule associated protein 1 light chain 3 beta 2)
- ME1 (malic enzyme 1)
- NEDD4L (NEDD4 like E3 ubiquitin protein ligase)
- NPC1 (NPC intracellular cholesterol transporter 1)
- NRIP3 (nuclear receptor interacting protein 3)
- PPP1R15A (protein phosphatase 1 regulatory subunit 15A)
- PSMD12 (proteasome 26S subunit, non-ATPase 12)
- SIK3 (SIK family kinase 3)
- STK17A (serine/threonine kinase 17a)
- STYK1 (STY kinase 1)
- TESK1 (testis associated actin remodelling kinase 1)
- TFDP2 (transcription factor Dp-2)
- TMED5 (transmembrane p24 trafficking protein 5)
- ZBTB10 (zinc finger and BTB domain containing 10)
- ZNF277 (zinc finger protein 277)

Gene list: 17714734-Table4
Study: PMID:17714734
Link: http://genesigdb.org/genesigdb/signaturedetail.jsp?signatureId=17714734-Table4
